Organism: Homo sapiens
Source: LncTarD

Positively regulated targets (1):
- TPI1 (triosephosphate isomerase 1): Hepatocellular carcinoma, interact with protein, cell migration(-);cell invasion(-); PMID 31090062

Regulator (lncRNA or gene): lnc-ELF209
